Organism: Homo sapiens
Source: Human Phenotype Ontology gene annotations

Genes with this phenotype in their diseases (235):
- PMM2: PMM2-CDG (ORPHA:79318, occasional)
- KRT6A: Pachyonychia congenita (ORPHA:2309, very rare)
- DHX16: neuromuscular disease and ocular or auditory anomalies with or without seizures (OMIM:618733, 1/4)
- TRIP11: Odontochondrodysplasia 1 (OMIM:184260); Odontochondrodysplasia (ORPHA:166272, occasional)
- AIFM1: Severe X-linked mitochondrial encephalomyopathy (ORPHA:238329, frequent)
- FASTKD2: mitochondrial complex IV deficiency, nuclear type 1 (OMIM:220110)
- ATP5PO: Isolated ATP synthase deficiency (ORPHA:254913, frequent)
- SLC12A3 (solute carrier family 12 member 3): Gitelman syndrome (ORPHA:358, very rare)
- REEP1: spinal muscular atrophy, distal, autosomal recessive, 6 (OMIM:620011, 1/1)
- SLC22A5: systemic primary carnitine deficiency disease (OMIM:212140, 1/5)
- CLPB: 3-methylglutaconic aciduria, type VIIB (OMIM:616271, 1/5)
- CSF2RA: Hereditary pulmonary alveolar proteinosis (ORPHA:264675, frequent)
- CHRNE: congenital myasthenic syndrome 4A (OMIM:605809)
- SCN4A: congenital myopathy 22B (OMIM:620369, 1/10)
- CHAT: congenital myasthenic syndrome 6 (OMIM:254210)
- UBE3B: Oculocerebrofacial syndrome, Kaufman type (ORPHA:2707, very frequent)
- GNAI3: Auriculocondylar syndrome (ORPHA:137888, frequent)
- BAP1: Pleural mesothelioma (ORPHA:50251, frequent)
- KLHL41 (kelch like family member 41): Severe congenital nemaline myopathy (ORPHA:171430, frequent)
- FGFR3: severe achondroplasia-developmental delay-acanthosis nigricans syndrome (OMIM:616482, 1/4); achondroplasia (OMIM:100800, 1/1)
- CREBBP: Rubinstein-Taybi syndrome due to CREBBP mutations (OMIM:180849)
- FBP1: Fructose-1,6-bisphosphatase deficiency (ORPHA:348, occasional)
- FGFR1: osteoglophonic dysplasia (OMIM:166250)
- ETFA: multiple acyl-CoA dehydrogenase deficiency (OMIM:231680)
- POMT1: POMT1-related limb-girdle muscular dystrophy R11 (ORPHA:86812, occasional)
- COL2A1: Torrance type platyspondylic dysplasia (OMIM:151210, 1/2); Kniest dysplasia (OMIM:156550); spondyloepiphyseal dysplasia congenita (OMIM:183900)
- RRM2B (ribonucleotide reductase regulatory TP53 inducible subunit M2B): mitochondrial DNA depletion syndrome 8a (OMIM:612075, 1/7)
- COX10: mitochondrial complex IV deficiency, nuclear type 1 (OMIM:220110)
- NDUFA8 (NADH:ubiquinone oxidoreductase subunit A8): mitochondrial complex I deficiency, nuclear type 37 (OMIM:619272, 1/2)
- PUF60: 8q24.3 microdeletion syndrome (ORPHA:508488, occasional)
- SLC25A3: Cardiomyopathy-hypotonia-lactic acidosis syndrome (ORPHA:91130, occasional)
- ZIC3: heterotaxy, visceral, 1, X-linked (OMIM:306955)
- MYBPC3: hypertrophic cardiomyopathy 4 (OMIM:115197, 2/2)
- PRKAG2: lethal congenital glycogen storage disease of heart (OMIM:261740, 1/5)
- SUCLG1: Fatal infantile lactic acidosis with methylmalonic aciduria (ORPHA:17, occasional)
- SURF1: mitochondrial complex IV deficiency, nuclear type 1 (OMIM:220110)
- DYNC2LI1: short-rib thoracic dysplasia 15 with polydactyly (OMIM:617088)
- EFTUD2: mandibulofacial dysostosis-microcephaly syndrome (OMIM:610536)
- MGAT2: MGAT2-CDG (ORPHA:79329, occasional)
- COX7B: Microphthalmia with linear skin defects syndrome (ORPHA:2556, occasional)
- ATP1A3 (ATPase Na+/K+ transporting subunit alpha 3): Alternating hemiplegia of childhood (ORPHA:2131, occasional)
- HACE1: Neuroblastoma (ORPHA:635, occasional)
- ATP1A2: Alternating hemiplegia of childhood (ORPHA:2131, occasional)
- KCNA1: Episodic ataxia type 1 (ORPHA:37612, occasional)
- COX6B1: mitochondrial complex IV deficiency, nuclear type 1 (OMIM:220110)
- MT-ATP6: Isolated ATP synthase deficiency (ORPHA:254913, frequent)
- STAT5B: growth hormone insensitivity with immune dysregulation 1, autosomal recessive (OMIM:245590, 1/1)
- ABCA3: interstitial lung disease due to ABCA3 deficiency (OMIM:610921)
- IL6ST: Stuve-Wiedemann syndrome 2 (OMIM:619751, 2/3)
- NEMF: intellectual developmental disorder with speech delay and axonal peripheral neuropathy (OMIM:619099, 1/9)
- DNAAF3: primary ciliary dyskinesia 2 (OMIM:606763)
- MT-TE: Myopathy and diabetes mellitus (ORPHA:2596, occasional); Mitochondrial myopathy with reversible cytochrome C oxidase deficiency (ORPHA:254864, frequent)
- MYT1L: MYT1L-related developmental delay-intellectual disability-obesity syndrome (ORPHA:647799, occasional)
- PSAP: Infantile Krabbe disease (ORPHA:206436, occasional)
- LAMB3: Severe generalized junctional epidermolysis bullosa (ORPHA:79404, occasional)
- OTULIN: autoinflammation, panniculitis, and dermatosis syndrome, autosomal dominant (OMIM:621030, 1/1)
- PPFIA3: PPFIA3-related neurodevelopmental disorder (OMIM:621122, 1/1)
- COLQ: Synaptic congenital myasthenic syndrome (ORPHA:98915, frequent)
- FAM20C: Osteosclerotic bone dysplasia (ORPHA:1832, frequent)
- NUP214: encephalopathy, acute, infection-induced, susceptibility to, 9 (OMIM:618426)
- ALG12: ALG12-congenital disorder of glycosylation (OMIM:607143, 1/1)
- SPOUT1: neurodevelopmental disorder with poor growth, seizures, and brain abnormalities (OMIM:621154, 1/1)
- SLC2A1: Alternating hemiplegia of childhood (ORPHA:2131, occasional)
- MEGF10: MEGF10-related myopathy (OMIM:614399, 10/10)
- ATP5F1D: Isolated ATP synthase deficiency (ORPHA:254913, frequent)
- ATP5F1E: Isolated ATP synthase deficiency (ORPHA:254913, frequent)
- ATPAF2 (ATP synthase mitochondrial F1 complex assembly factor 2): Isolated ATP synthase deficiency (ORPHA:254913, frequent)
- SBDS: Shwachman-Diamond syndrome 1 (OMIM:260400)
- NEB: Severe congenital nemaline myopathy (ORPHA:171430, frequent)
- ORC1: Meier-Gorlin syndrome 1 (OMIM:224690); Ear-patella-short stature syndrome (ORPHA:2554, frequent)
- LIN28B: Neuroblastoma (ORPHA:635, occasional)
- ITGA3: epidermolysis bullosa, junctional 7, with interstitial lung disease and nephrotic syndrome (OMIM:614748, 3/3)
- ALMS1: Alström syndrome (ORPHA:64, occasional)
- TP73: ciliary dyskinesia, primary, 47, and lissencephaly (OMIM:619466, 5/6)
- DONSON: Meier-Gorlin syndrome 10 (OMIM:621528, 1/1)
- GMNN: Ear-patella-short stature syndrome (ORPHA:2554, frequent)
- KRT17: Pachyonychia congenita (ORPHA:2309, very rare)
- LYRM4: combined oxidative phosphorylation deficiency 19 (OMIM:615595, 2/2)
- RNU5B-1: neurodevelopmental disorder with seizures and joint laxity (OMIM:621302, 1/1)
- MMAB (metabolism of cobalamin associated B): methylmalonic aciduria, cblB type (OMIM:251110)
- MTR: methylcobalamin deficiency type cblG (OMIM:250940, 1/3)
- CDT1: Ear-patella-short stature syndrome (ORPHA:2554, frequent)
- ORC4: Ear-patella-short stature syndrome (ORPHA:2554, frequent)
- MOGS: MOGS-CDG (ORPHA:79330, occasional)
- SCN2A: Alternating hemiplegia of childhood (ORPHA:2131, occasional)
- CDC6: Ear-patella-short stature syndrome (ORPHA:2554, frequent)
- SERPINH1 (serpin family H member 1): osteogenesis imperfecta type 10 (OMIM:613848, 1/1)
- COL13A1: Synaptic congenital myasthenic syndrome (ORPHA:98915, frequent)
- GBA1: Gaucher disease perinatal lethal (OMIM:608013); Gaucher disease type 2 (ORPHA:77260, frequent)
- YARS2: myopathy, lactic acidosis, and sideroblastic anemia 2 (OMIM:613561, 1/3)
- ENPP1: Generalized arterial calcification of infancy (ORPHA:51608, frequent)
- SDCCAG8: Bardet-Biedl syndrome 16 (OMIM:615993)
- TRMU: Mitochondrial myopathy with reversible cytochrome C oxidase deficiency (ORPHA:254864, frequent)
- MT-TL2: Alternating hemiplegia of childhood (ORPHA:2131, occasional)
- NDUFB11: Microphthalmia with linear skin defects syndrome (ORPHA:2556, occasional)
- ADNP: Helsmoortel-Van der Aa syndrome (ORPHA:404448, very rare)
- EDN1: Auriculocondylar syndrome (ORPHA:137888, frequent)
- PLCB4: Auriculocondylar syndrome (ORPHA:137888, frequent); auriculocondylar syndrome 2 (OMIM:614669, 8/22)
- RNF13: RNF13-related severe early-onset epileptic encephalopathy (ORPHA:544503, occasional)
- TACO1: mitochondrial complex IV deficiency, nuclear type 1 (OMIM:220110)
- SLC2A10: Arterial tortuosity syndrome (ORPHA:3342, occasional)
- PPP1R21: neurodevelopmental disorder with hypotonia, facial dysmorphism, and brain abnormalities (OMIM:619383, 6/9)
- FOXP3 (forkhead box P3): Immune dysregulation-polyendocrinopathy-enteropathy-X-linked syndrome (ORPHA:37042, occasional)
- SIK1 (salt inducible kinase 1): developmental and epileptic encephalopathy, 30 (OMIM:616341, 3/6)
- IFIH1: immunodeficiency 95 (OMIM:619773, 1/1)
- HCCS: Microphthalmia with linear skin defects syndrome (ORPHA:2556, occasional)
- ETFDH: multiple acyl-CoA dehydrogenase deficiency (OMIM:231680)
- SERPING1 (serpin family G member 1): Hereditary angioedema type 1 (ORPHA:100050, occasional)
- USP9X: X-linked female restricted facial dysmorphism-short stature-choanal atresia-intellectual disability (ORPHA:480880, occasional); intellectual developmental disorder, X-linked 99, syndromic, female-restricted (OMIM:300968)
- ATP5F1A: Isolated ATP synthase deficiency (ORPHA:254913, frequent)
- GOSR2: muscular dystrophy, congenital, with or without seizures (OMIM:620166, 1/1)
- TBC1D24: DOORS syndrome (ORPHA:79500, occasional)
- ATP6V1B2: DOORS syndrome (ORPHA:79500, occasional)
- BMPER: Diaphanospondylodysostosis (ORPHA:66637, very frequent); diaphanospondylodysostosis (OMIM:608022)
- IFT81: short-rib thoracic dysplasia 19 with or without polydactyly (OMIM:617895)
- SDHA: dilated cardiomyopathy 1GG (OMIM:613642, 14/15)
- KDM6B: neurodevelopmental disorder with coarse facies and mild distal skeletal abnormalities (OMIM:618505, 1/1)
- TRAK1: developmental and epileptic encephalopathy, 68 (OMIM:618201, very rare)
- LGI4: Hypomyelination neuropathy-arthrogryposis syndrome (ORPHA:2680, very frequent)
- KRT6B: Pachyonychia congenita (ORPHA:2309, very rare)
- ACTA1: Severe congenital nemaline myopathy (ORPHA:171430, frequent); congenital myopathy 2c, severe infantile, autosomal dominant (OMIM:620278, 1/3)
- TFAM: mitochondrial DNA depletion syndrome 15 (hepatocerebral type) (OMIM:617156, 1/2)
- CACNA1A: Alternating hemiplegia of childhood (ORPHA:2131, occasional)
- WDR45B: neurodevelopmental disorder with spastic quadriplegia and brain abnormalities with or without seizures (OMIM:617977, 1/6)
- ALK: Neuroblastoma (ORPHA:635, occasional)
- ERF: Chitayat syndrome (OMIM:617180, 6/6)
- ORC6: Ear-patella-short stature syndrome (ORPHA:2554, frequent)
- LAMB2: Synaptic congenital myasthenic syndrome (ORPHA:98915, frequent)
- EP300: Rubinstein-Taybi syndrome due to CREBBP mutations (OMIM:180849)
- SOX9: campomelic dysplasia (OMIM:114290)
- MAPT: Progressive supranuclear palsy-predominant parkinsonism syndrome (ORPHA:240085, occasional); Progressive supranuclear palsy-corticobasal syndrome (ORPHA:240103, very rare)
- SNRPN (small nuclear ribonucleoprotein polypeptide N): Prader-Willi syndrome due to translocation (ORPHA:177907, frequent)
- ADCY6: Hypomyelination neuropathy-arthrogryposis syndrome (ORPHA:2680, very frequent)
- PURA: PURA-related severe neonatal hypotonia-seizures-encephalopathy syndrome due to a point mutation (ORPHA:438216, very frequent); Severe neonatal hypotonia-seizures-encephalopathy syndrome due to 5q31.3 microdeletion (ORPHA:314655, frequent)
- FOXF1: Congenital alveolar capillary dysplasia (ORPHA:210122, very frequent)
- PRRX1: agnathia-otocephaly complex (OMIM:202650, 1/1); Agnathia-holoprosencephaly-situs inversus syndrome (ORPHA:990, very frequent)
- EMILIN1: arterial tortuosity-bone fragility syndrome (OMIM:620908, 1/1)
- STT3B: STT3B-congenital disorder of glycosylation (OMIM:615597, 1/1); STT3B-CDG (ORPHA:370924, frequent)
- SLC1A3: Alternating hemiplegia of childhood (ORPHA:2131, occasional)
- DMRT2: spondylocostal dysostosis 7 (OMIM:621523, 2/2)
- TRPV6: hyperparathyroidism, transient neonatal (OMIM:618188)
- ATP5MK: Isolated ATP synthase deficiency (ORPHA:254913, frequent)
- RUNX2 (RUNX family transcription factor 2): cleidocranial dysplasia 1 (OMIM:119600)
- COX15: mitochondrial complex IV deficiency, nuclear type 1 (OMIM:220110)
- CDC45: Ear-patella-short stature syndrome (ORPHA:2554, frequent)
- EPHB4: lymphatic malformation 7 (OMIM:617300, 1/10)
- BTD: Biotinidase deficiency (ORPHA:79241, occasional)
- FGF4: Short-Rib Thoracic Dysplasia 22 without Polydactyly (OMIM:621260, 1/1)
- MT-TS1: mitochondrial complex IV deficiency, nuclear type 1 (OMIM:220110)
- ABCC6: Generalized arterial calcification of infancy (ORPHA:51608, frequent)
- FGFR2: Pfeiffer syndrome type 3 (ORPHA:93260, very frequent); Pfeiffer syndrome type 2 (ORPHA:93259, very frequent); Beare-Stevenson cutis gyrata syndrome (OMIM:123790); 1 more
- LIFR: Stüve-Wiedemann syndrome (ORPHA:3206, frequent)
- NKX2-1: Brain-lung-thyroid syndrome (ORPHA:209905, frequent); brain-lung-thyroid syndrome (OMIM:610978)
- RHOBTB2: Alternating hemiplegia of childhood (ORPHA:2131, occasional)
- IFNG (interferon gamma): Tuberous sclerosis complex (ORPHA:805, occasional)
- SFTPC: surfactant metabolism dysfunction, pulmonary, 2 (OMIM:610913)
- SETBP1: Schinzel-Giedion syndrome (ORPHA:798, occasional)
- HMGCR: muscular dystrophy, limb-girdle, autosomal recessive 28 (OMIM:620375, 2/5)
- MPV17: mitochondrial DNA depletion syndrome 6 (hepatocerebral type) (OMIM:256810, 1/6)
- COL25A1: Neurogenic arthrogryposis multiplex congenita (ORPHA:1143, occasional)
- TPI1: triosephosphate isomerase deficiency (OMIM:615512, 2/2)
- COQ7: primary coenzyme Q10 deficiency 8 (OMIM:616733)
- EOMES: Microcephaly-polymicrogyria-corpus callosum agenesis syndrome (ORPHA:171703, frequent)
- MPC1: mitochondrial pyruvate carrier deficiency (OMIM:614741, occasional)
- LMOD3: Severe congenital nemaline myopathy (ORPHA:171430, frequent)
- GATA6: Congenital diaphragmatic hernia (ORPHA:2140, frequent); Pancreatic hypoplasia-diabetes-congenital heart disease syndrome (ORPHA:2255, occasional)
- RPS26: Diamond-Blackfan anemia 10 (OMIM:613309, occasional)
- CSF2RB: Hereditary pulmonary alveolar proteinosis (ORPHA:264675, frequent)
- ERGIC1: Neurogenic arthrogryposis multiplex congenita (ORPHA:1143, occasional)
- VPS33A: mucopolysaccharidosis-plus syndrome (OMIM:617303, 15/15); Mucopolysaccharidosis-like syndrome with congenital heart defects and hematopoietic disorders (ORPHA:505248, frequent)
- AK2 (adenylate kinase 2): reticular dysgenesis (OMIM:267500, 1/1)
- JKAMP: neurodevelopmental disorder with seizures and impaired intellectual and language development (OMIM:621533, 1/1)
- ACADVL: Very long chain acyl-CoA dehydrogenase deficiency (ORPHA:26793, occasional)
- IL1RN: sterile multifocal osteomyelitis with periostitis and pustulosis (OMIM:612852)
- SCO2: mitochondrial complex IV deficiency, nuclear type 1 (OMIM:220110); cardioencephalomyopathy, fatal infantile, due to cytochrome c oxidase deficiency 1 (OMIM:604377, 6/8)
- MTM1: X-linked centronuclear myopathy (ORPHA:596, frequent)
- ACADS: Short chain acyl-CoA dehydrogenase deficiency (ORPHA:26792, occasional)
- KLHL40 (kelch like family member 40): Severe congenital nemaline myopathy (ORPHA:171430, frequent)
- SLC52A3: Brown-Vialetto-van Laere syndrome 1 (OMIM:211530)
- DMPK: myotonic dystrophy type 1 (OMIM:160900)
- EDA: X-linked hypohidrotic ectodermal dysplasia (OMIM:305100)
- TUBB4A: Primary dystonia, DYT4 type (ORPHA:98805, occasional)
- CLCNKB: Gitelman syndrome (ORPHA:358, very rare)
- OTX2: Agnathia-holoprosencephaly-situs inversus syndrome (ORPHA:990, very frequent)
- NDE1: Lissencephaly syndrome, Norman-Roberts type (ORPHA:89844, occasional)
- MYCN (MYCN proto-oncogene, bHLH transcription factor): Megalencephaly-Polydactyly Syndrome (OMIM:620748, 1/1); Neuroblastoma (ORPHA:635, occasional)
- LSM7: leukodystrophy and cerebellar atrophy (OMIM:621191, 1/1)
- LRP12: oculopharyngodistal myopathy 1 (OMIM:164310, 1/1)
- HLCS: Holocarboxylase synthetase deficiency (ORPHA:79242, frequent)
- MMACHC: Methylmalonic acidemia with homocystinuria, type cblC (ORPHA:79282, occasional)
- MMUT: Vitamin B12-unresponsive methylmalonic acidemia type mut0 (ORPHA:289916, frequent); Vitamin B12-unresponsive methylmalonic acidemia type mut- (ORPHA:79312, very frequent); methylmalonic aciduria due to methylmalonyl-CoA mutase deficiency (OMIM:251000, 1/1)
- NGLY1 (N-glycanase 1): congenital disorder of deglycosylation 1 (OMIM:615273, 1/2)
- LMNA: restrictive dermopathy 2 (OMIM:619793, 1/2)
- LAMC2: Severe generalized junctional epidermolysis bullosa (ORPHA:79404, occasional)
- PHOX2B: Neuroblastoma (ORPHA:635, occasional)
- SCYL2: Neurogenic arthrogryposis multiplex congenita (ORPHA:1143, occasional)
- UBA1: Infantile-onset X-linked spinal muscular atrophy (ORPHA:1145, frequent)
- LONP1: Congenital diaphragmatic hernia (ORPHA:2140, frequent)
- MMAA: methylmalonic aciduria, cblA type (OMIM:251100)
- PSKH1: cholestasis, progressive familial intrahepatic, 13 (OMIM:620962, 1/1)
- IFT52: short-rib thoracic dysplasia 16 with or without polydactyly (OMIM:617102, 1/1)
- TSC2: Tuberous sclerosis complex (ORPHA:805, occasional)
- RELN (reelin): Lissencephaly syndrome, Norman-Roberts type (ORPHA:89844, occasional)
- KAT6A (lysine acetyltransferase 6A): autosomal dominant intellectual disability-craniofacial anomalies-cardiac defects syndrome (OMIM:616268, 1/5)
- GALC: Infantile Krabbe disease (ORPHA:206436, occasional)
- LMO1: Neuroblastoma (ORPHA:635, occasional)
- KATNB1: Lissencephaly syndrome, Norman-Roberts type (ORPHA:89844, occasional)
- DPM2: congenital muscular dystrophy with intellectual disability and severe epilepsy (OMIM:615042); Congenital muscular dystrophy with intellectual disability and severe epilepsy (ORPHA:329178, occasional)
- SLC35A1: SLC35A1-CDG (ORPHA:238459, very frequent)
- TSC1: Tuberous sclerosis complex (ORPHA:805, occasional)
- KRT16: Pachyonychia congenita (ORPHA:2309, very rare)
- DPM1: congenital disorder of glycosylation type 1E (OMIM:608799)
- DNAJC21: Shwachman-Diamond syndrome 1 (OMIM:260400)
- ETFB (electron transfer flavoprotein subunit beta): multiple acyl-CoA dehydrogenase deficiency (OMIM:231680)
- B3GALT6: B3GALT6-related spondylodysplastic Ehlers-Danlos syndrome (ORPHA:536467, occasional)
- LAMA3: Severe generalized junctional epidermolysis bullosa (ORPHA:79404, occasional)
- SCO1: mitochondrial complex IV deficiency, nuclear type 1 (OMIM:220110)
- SRP54: Shwachman-Diamond syndrome 1 (OMIM:260400)
- SSR4: SSR4-congenital disorder of glycosylation (OMIM:300934)
- ZFPM2: Congenital diaphragmatic hernia (ORPHA:2140, frequent); diaphragmatic hernia 3 (OMIM:610187, 1/1)
- RPS28: Diamond-Blackfan anemia 15 with mandibulofacial dysostosis (OMIM:606164)
- BOLA3: multiple mitochondrial dysfunctions syndrome 2 (OMIM:614299, 1/1)
- CNTNAP1: Hypomyelination neuropathy-arthrogryposis syndrome (ORPHA:2680, very frequent)
- XPNPEP2: Renin-angiotensin-aldosterone system-blocker-induced angioedema (ORPHA:100057, frequent)
- IDH1: Metaphyseal chondromatosis with D-2-hydroxyglutaric aciduria (ORPHA:99646, occasional)
- SLC31A1: neurodegeneration and seizures due to copper transport defect (OMIM:620306, 1/1)
- ASAH1: Farber disease (ORPHA:333, occasional)
- MT-ATP8: Isolated ATP synthase deficiency (ORPHA:254913, frequent)
- MT-TN: mitochondrial complex IV deficiency, nuclear type 1 (OMIM:220110)
- ADAMTS13: congenital thrombotic thrombocytopenic purpura (OMIM:274150, occasional)
- NAGS: Hyperammonemia due to N-acetylglutamate synthase deficiency (ORPHA:927, very rare); hyperammonemia due to N-acetylglutamate synthase deficiency (OMIM:237310, 3/3)
- GAA: Glycogen storage disease due to acid maltase deficiency, infantile onset (ORPHA:308552, frequent); Pompe disease, late-onset (OMIM:621314, 4/5)
- DST: lethal congenital contracture syndrome 12 (OMIM:621511, 1/1)
- KLHL7: PERCHING syndrome (OMIM:617055)
- DNM1L: encephalopathy, lethal, due to defective mitochondrial peroxisomal fission 1 (OMIM:614388, 2/2)

Further genes annotated to more specific terms (13):
MT-ND1, RAP1GDS1, MT-ND4, MT-TL1, MT-TW, MT-ND3, MT-ND2, LDB3, MT-ND6, MT-ND5, SFTPB, MT-TV, MT-TK

Phenotype: Respiratory distress
Respiratory distress is objectively observable as the physical or emotional consequences from the experience of dyspnea. The physical presentation of respiratory distress is generally referred to as labored breathing, while the sensation of respiratory distress is called shortness of breath or dyspnea.
Identifier: HP:0002098
Synonyms: Breathing difficulties; Labored breathing; Laboured breathing
Parent terms: is a Dyspnea
Child terms with annotated genes: Episodic respiratory distress (11); Nasal flaring (4); Intercostal retractions (1)
